Transcription factor: ERCC8 (ERCC excision repair 8, CSA ubiquitin ligase complex subunit)
Species: Homo sapiens
Database: TFLink, small- and large-scale evidence

Targets (11):
ANAPC7 ATF3 BRWD3 CRYBB2 GOLM2 GPR85 KMT2A KRTAP9-6 PAXBP1 PITPNM3 ZMYM3
